Organism: Drosophila melanogaster
Source: Alliance of Genome Resources disease annotations
Evidence codes: IEA electronic annotation

Associated genes (3):
- Yp1 (Yolk protein 1): implicated via orthology, IEA based on LIPH (Hsa)
- Yp3 (Yolk protein 3): implicated via orthology, IEA based on LIPH (Hsa)
- Yp2 (Yolk protein 2): implicated via orthology, IEA based on LIPH (Hsa)

Disease: hypotrichosis 7
A hypotrichosis that has material basis in a autosomal recessive mutation of the LIPH gene on chromosome 3q27.2.
Identifier: DOID:0110704
Synonyms: alopecia universalis congenita, Mari type; Hypotrichosis, Localized, Autosomal Recessive, 2; HYPT7; LAH2; LIPH-RELATED CONDITION; total hypotrichosis, Mari type
Parent terms: is a autosomal recessive disease; is a hypotrichosis; is a alopecia
